Organism: Rattus norvegicus
Source: Rat Genome Database disease ontology annotations
Evidence codes: ISO sequence orthology; ISS sequence or structural similarity

Genes annotated directly (33):
- Alms1 (ALMS1, centrosome and basal body associated protein): ISO from ClinVar PMID:11941369
- Arl6 (ARF like GTPase 6): ISO from ClinVar PMID:15258860; ISO PMID:15314642
- Arl6ip6 (ARF like GTPase 6 interacting protein 6): ISO from ClinVar PMID:25741868
- Bbs1: ISO from ClinVar PMID:12118255; ISO PMID:12524598
- Bbs10: ISO from ClinVar PMID:16582908; ISO PMID:24746959
- Bbs12: ISO from ClinVar PMID:17160889
- Bbs2: ISO from ClinVar PMID:11285252; ISO PMID:11285252
- Bbs4: ISO from ClinVar PMID:11381270
- Bbs5: ISO from ClinVar PMID:15137946; ISO PMID:15137946
- Bbs7: ISO from ClinVar PMID:12567324; ISO PMID:12567324
- Bbs9: ISO from ClinVar PMID:16199547; ISO PMID:16380913
- Ccdc28b (coiled coil domain containing 28B): ISO PMID:16327777
- Cep290 (centrosomal protein 290): ISO from CTD PMID:18327255
- Comt (catechol-O-methyltransferase): ISO from ClinVar PMID:25741868
- Gli1 (GLI family zinc finger 1): ISO from ClinVar PMID:29127258
- Gli2 (GLI family zinc finger 2): ISO from ClinVar PMID:25741868
- Ift172 (intraflagellar transport 172): ISO from ClinVar PMID:24033266
- Ift57 (intraflagellar transport 57): ISO from ClinVar PMID:25741868
- Ift74 (intraflagellar transport 74): ISO from ClinVar PMID:25741868
- Mkks (MKKS centrosomal shuttling protein): ISO from ClinVar PMID:10802661; ISO PMID:10973251; ISO PMID:15483080
- Mks1 (MKS transition zone complex subunit 1): ISO from CTD PMID:18327255; ISO PMID:18327255; ISO from ClinVar PMID:25741868
- Nphp1 (nephrocystin 1): ISO PMID:24746959
- Nphp4 (nephrocystin 4): ISO from ClinVar PMID:25741868
- Phldb1 (pleckstrin homology-like domain, family B, member 1): ISO from ClinVar PMID:25741868
- Rpgrip1 (RPGR interacting protein 1): ISO from ClinVar PMID:25741868
- Sclt1 (sodium channel and clathrin linker 1): ISO from ClinVar PMID:25741868
- Sdccag8 (SHH signaling and ciliogenesis regulator SDCCAG8): ISO from ClinVar PMID:16199547
- Tbc1d32 (TBC1 domain family, member 32): ISS from MouseDO
- Tmem67 (transmembrane protein 67): ISO from ClinVar PMID:16415887; ISO from CTD PMID:18327255; ISO PMID:18327255
- Trim32 (tripartite motif-containing 32): susceptibility, ISO PMID:16606853
- Ttc8 (tetratricopeptide repeat domain 8): ISO from ClinVar PMID:14520415 | susceptibility, ISO PMID:14520415
- Wdpcp (WD repeat containing planar cell polarity effector): ISO from ClinVar PMID:16199547
- Wdr19 (WD repeat domain 19): ISO from ClinVar PMID:25741868

Genes annotated directly: ISO from ClinVar (4):
- Lztfl1 (leucine zipper transcription factor-like 1)
- Rpgrip1l (Rpgrip1-like)
- Trappc3 (trafficking protein particle complex subunit 3)
- Tspoap1 (TSPO associated protein 1)

Further genes annotated to more specific terms (7):
Bbip1, Cfap418, F8, Ift27, Nf1, Stx3, Stxbp1

Disease: Bardet-Biedl syndrome
A syndrome that results from mutations in multiple BBS genes affecting cellular cilia structure or function (ciliopathy) resulting in variable presentation and characterized principally by obesity, retinitis pigmentosa, vision loss, polydactyly, mental retardation, hypogonadism, and renal failure in some cases.
Identifier: DOID:1935
Parent terms: is a autosomal recessive disease; is a ciliopathy; is a hypothalamic disease; is a syndrome
Child terms with annotated genes: Bardet-Biedl syndrome 20 (1); Bardet-Biedl syndrome 21 (1); Bardet-Biedl syndrome 22 (1); Bardet-Biedl syndrome 1 (11); Bardet-Biedl syndrome 2 (3); Bardet-Biedl syndrome 3 (1); Bardet-Biedl syndrome 4 (1); Bardet-Biedl syndrome 5 (1); Bardet-Biedl syndrome 6 (2); Bardet-Biedl syndrome 7 (1); Bardet-Biedl syndrome 8 (1); Bardet-Biedl syndrome 9 (2); Bardet-Biedl syndrome 10 (1); Bardet-Biedl syndrome 11 (1); Bardet-Biedl syndrome 12 (1); Bardet-Biedl syndrome 13 (1); Bardet-Biedl syndrome 14 (2); Bardet-Biedl syndrome 15 (1); Bardet-Biedl syndrome 16 (1); Bardet-Biedl syndrome 17 (3); Bardet-Biedl syndrome 18 (1); Bardet-Biedl syndrome 19 (1)
